# abnormal optic tract morphology

Organism: Mus musculus
Source: Mouse Genome Informatics, Mammalian Phenotype annotations of single-gene genotypes

any structural anomaly of the paired bands of optic nerve fibers running from the optic chiasma mostly to the lateral geniculate body, with a smaller number of fibers terminating in the superior colliculus and the pretectal region

Genes whose perturbation gives this phenotype (7):
- Ephb2 (Eph receptor B2): Ephb2<tm1Paw>/Ephb2<tm1Paw> PMID:12971893
- Slc17a5 (solute carrier family 17 (anion/sugar transporter), member 5): Slc17a5<tm1Lex>/Slc17a5<tm1Lex> PMID:20007460
- Ap3b1 (adaptor-related protein complex 3, beta 1 subunit): Ap3b1<pe>/Ap3b1<pe> PMID:3584547
- Pax2 (paired box 2): Pax2<tm1Pgr>/Pax2<tm1Pgr> PMID:8951055
- Ephb1 (Eph receptor B1): Ephb1<tm1Cmn>/Ephb1<tm1Cmn> PMID:12971893
- Cacnb3 (calcium channel, voltage-dependent, beta 3 subunit): Cacnb3<tm1Hssh>/Cacnb3<tm1Hssh> PMID:11745616
- Mapk8ip3 (mitogen-activated protein kinase 8 interacting protein 3): Mapk8ip3<tm1Plhn>/Mapk8ip3<tm1Plhn> PMID:15572149

Further genes annotated to more specific terms (3):
- Atoh7 (atonal bHLH transcription factor 7)
- Gap43 (growth associated protein 43)
- Nmnat2 (nicotinamide nucleotide adenylyltransferase 2)

Identifier: MP:0004267
Synonyms: abnormal tractus opticus morphology
Parent terms: is a abnormal nervous system tract morphology; is a abnormal brain white matter morphology
Child terms with annotated genes: absent optic tract (3)
